Organism: Drosophila melanogaster
Source: Gene Ontology annotations
Aspect: biological process
Evidence codes: IDA direct assay

Genes annotated directly (1):
- frc (fringe connection): involved in, IDA PMID:11533660; IDA PMID:11533661; IDA PMID:17599910

Shown not to apply (2):
- Efr (ER GDP-fucose transporter): involved in, IDA PMID:19948734
- nac (neuronally altered carbohydrate): involved in, IDA PMID:16344471

GO term: UDP-glucuronate transmembrane transport
The directed movement of UDP-glucuronic acid into, out of or within a cell, or between cells, by means of some agent such as a transporter or pore. UDP-glucuronic acid is a substance composed of glucuronic acid in glycosidic linkage with uridine diphosphate.
Identifier: GO:0015787
Synonyms: UDP-glucuronic acid transmembrane transport
Parent terms: is a pyrimidine nucleotide-sugar transmembrane transport; is a carboxylic acid transmembrane transport
